Organism: Xenopus tropicalis
Source: Gene Ontology annotations
Aspect: biological process
Evidence codes: IBA biological aspect of ancestor

Genes annotated directly: involved in, IBA (9):
gh2, il10, il7r, kit, lep, LOC100497196, LOC100498019, prl, prl.2

GO term: positive regulation of receptor signaling pathway via JAK-STAT
Any process that activates or increases the frequency, rate or extent of the JAK-STAT signaling pathway activity.
Identifier: GO:0046427
Synonyms: up regulation of JAK-STAT cascade; up-regulation of JAK-STAT cascade; upregulation of JAK-STAT cascade
Parent terms: is a regulation of receptor signaling pathway via JAK-STAT; is a positive regulation of receptor signaling pathway via STAT
Regulates: positively regulates cell surface receptor signaling pathway via JAK-STAT
